Organism: Rattus norvegicus
Source: Gene Ontology annotations
Aspect: biological process
Evidence codes: IEP expression pattern

Genes annotated directly (1):
- Grin2a (glutamate ionotropic receptor NMDA type subunit 2A): involved in, IEP PMID:23506787

Further genes annotated to more specific terms (1):
Lancl2

GO term: regulation of response to alcohol
Any process that modulates the frequency, rate or extent of response to alcohol.
Identifier: GO:1901419
Parent terms: is a regulation of response to stimulus
Regulates: regulates response to alcohol
Child terms with annotated genes: regulation of cellular response to alcohol (1)
